Organism: Homo sapiens
Source: miEAA, GO Annotations indirect mature

microRNAs (108):
hsa-miR-378a-3p hsa-miR-23a-5p hsa-miR-19b-3p hsa-miR-6792-3p hsa-miR-29b-3p hsa-miR-1247-5p hsa-miR-93-5p hsa-miR-510-3p hsa-miR-144-3p hsa-miR-3690 hsa-miR-5688 hsa-miR-567 hsa-miR-3714 hsa-miR-223-5p hsa-miR-519e-5p hsa-miR-122-5p hsa-miR-548ah-5p hsa-miR-6832-3p hsa-miR-1-3p hsa-miR-3679-3p hsa-miR-378h hsa-miR-101-3p hsa-miR-548t-5p hsa-miR-592 hsa-miR-185-5p
hsa-miR-495-3p hsa-miR-199a-5p hsa-miR-6805-3p hsa-miR-142-5p hsa-miR-375-3p hsa-miR-619-3p hsa-miR-663a hsa-miR-3924 hsa-miR-378f hsa-miR-3609 hsa-miR-1323 hsa-miR-138-5p hsa-miR-378i hsa-miR-633 hsa-miR-297 hsa-miR-4793-5p hsa-miR-631 hsa-miR-141-3p hsa-miR-422a hsa-miR-378c hsa-miR-101-5p hsa-miR-106a-5p hsa-miR-17-5p hsa-miR-29b-1-5p hsa-miR-548o-3p
hsa-miR-603 hsa-miR-7-1-3p hsa-miR-140-5p hsa-miR-338-5p hsa-miR-8485 hsa-miR-378e hsa-miR-5011-5p hsa-miR-590-5p hsa-miR-29a-3p hsa-miR-511-3p hsa-miR-130a-3p hsa-miR-515-5p hsa-miR-24-3p hsa-miR-3613-3p hsa-miR-362-3p hsa-miR-506-3p hsa-miR-105-5p hsa-let-7b-5p hsa-miR-548az-5p hsa-miR-378b hsa-miR-3661 hsa-miR-124-3p hsa-miR-8058 hsa-miR-193a-3p hsa-miR-146a-5p
hsa-miR-524-5p hsa-miR-574-3p hsa-miR-378d hsa-miR-5691 hsa-miR-4789-3p hsa-miR-23b-5p hsa-miR-4446-5p hsa-miR-335-5p hsa-miR-190a-3p hsa-miR-137-3p hsa-miR-3194-3p hsa-miR-136-5p hsa-miR-183-3p hsa-miR-21-5p hsa-miR-4691-5p hsa-miR-329-3p hsa-miR-675-5p hsa-miR-6884-3p hsa-miR-15b-5p hsa-miR-148a-3p hsa-miR-6826-3p hsa-miR-744-5p hsa-miR-5009-5p hsa-miR-3941 hsa-miR-206
hsa-miR-5196-3p hsa-miR-200a-3p hsa-miR-145-5p hsa-miR-153-5p hsa-miR-3910 hsa-miR-7-2-3p hsa-miR-324-3p hsa-miR-211-5p

microRNA set: heart valve morphogenesis (GO:0003179)
